immunodeficiency 48
Mus musculus, Alliance of Genome Resources disease annotations

A T cell deficiency characterized by a selective T cell defect where circulating T cells exclusively express CD4, CD3, and T-cell receptor-alpha/beta and not CD8 on their surfaces that has material basis in homozygous or compound heterozygous mutation in the ZAP70 gene on chromosome 2q11.2.

Identifier: DOID:0111943
Synonyms: combined immunodeficiency due to ZAP70 deficiency; IMD48; selective T-cell defect; STCD; ZAP70-related SCID; ZAP70-related severe combined immunodeficiency
Parent terms: is a autosomal recessive disease; is a T cell deficiency; is a severe combined immunodeficiency
Evidence codes: IEA electronic annotation

Associated genes (1):
- Zap70 (zeta-chain (TCR) associated protein kinase): implicated via orthology, IEA based on ZAP70 (Hsa)
